Osteolysis
Homo sapiens, Harmonizome dataset DisGeNET Gene-Phenotype Associations

Osteolysis refers to the destruction of bone through bone resorption with removal or loss of calcium. (Human Phenotype Ontology, HP_0002797)

Link: https://www.disgenet.org/browser/0/1/0/C4721411
Set type: phenotype
Association: gene-phenotype associations curated from genetic association studies
Measurement: genetic association by data aggregation from genome-wide association and other genetic association studies

Genes (62):
- CAV1 (caveolin 1)
- PTH1R (parathyroid hormone 1 receptor)
- ANTXR2 (ANTXR cell adhesion molecule 2)
- RB1 (RB transcriptional corepressor 1)
- HLA-DRB1 (major histocompatibility complex, class II, DR beta 1)
- SLCO2A1 (solute carrier organic anion transporter family member 2A1)
- SH3PXD2B (SH3 and PX domains 2B)
- TRIP13 (thyroid hormone receptor interactor 13)
- HPGD (15-hydroxyprostaglandin dehydrogenase)
- TNFRSF11B (TNF receptor superfamily member 11b)
- SLC29A3 (solute carrier family 29 member 3)
- BUB1B (BUB1 mitotic checkpoint serine/threonine kinase B)
- IDH1 (isocitrate dehydrogenase (NADP(+)) 1)
- NOTCH3 (notch receptor 3)
- IBSP (integrin binding sialoprotein)
- CCR6 (C-C motif chemokine receptor 6)
- PIGL (phosphatidylinositol glycan anchor biosynthesis class L)
- CTNNB1 (catenin beta 1)
- VDR (vitamin D receptor)
- ZBTB20 (zinc finger and BTB domain containing 20)
- ELP1 (elongator acetyltransferase complex subunit 1)
- ATP7A (ATPase copper transporting alpha)
- TNFSF11 (TNF superfamily member 11)
- CEP57 (centrosomal protein 57)
- GJB2 (gap junction protein beta 2)
- LMNA (lamin A/C)
- SCARB2 (scavenger receptor class B member 2)
- EXT1 (exostosin glycosyltransferase 1)
- APC (APC regulator of Wnt signaling pathway)
- FGFR1 (fibroblast growth factor receptor 1)
- PERP (p53 apoptosis effector related to PMP22)
- IDH2 (isocitrate dehydrogenase (NADP(+)) 2)
- BRAF (B-Raf proto-oncogene, serine/threonine kinase)
- GBA1 (glucosylceramidase beta 1)
- MBTPS2 (membrane bound transcription factor peptidase, site 2)
- NOTCH2 (notch receptor 2)
- CHEK2 (checkpoint kinase 2)
- TNFRSF11A (TNF receptor superfamily member 11a)
- SQSTM1 (sequestosome 1)
- CTSK (cathepsin K)
- HNRNPA1 (heterogeneous nuclear ribonucleoprotein A1)
- PTHLH (parathyroid hormone like hormone)
- SPP1 (secreted phosphoprotein 1)
- COL3A1 (collagen type III alpha 1 chain)
- TNF (tumor necrosis factor)
- KRAS (KRas proto-oncogene, GTPase)
- CTSC (cathepsin C)
- EXT2 (exostosin glycosyltransferase 2)
- BUB3 (BUB3 mitotic checkpoint protein)
- TRPV3 (transient receptor potential cation channel subfamily V member 3)
- IL1RN (interleukin 1 receptor antagonist)
- TP53 (tumor protein p53)
- IRF5 (interferon regulatory factor 5)
- GJB6 (gap junction protein beta 6)
- IKBKG (inhibitor of nuclear factor kappa B kinase regulatory subunit gamma)
- ELMO2 (engulfment and cell motility 2)
- UROS (uroporphyrinogen III synthase)
- BUB1 (BUB1 mitotic checkpoint serine/threonine kinase)
- HNRNPA2B1 (heterogeneous nuclear ribonucleoprotein A2/B1)
- CCN2 (cellular communication network factor 2)
- PDGFRB (platelet derived growth factor receptor beta)
- VCP (valosin containing protein)
